Organism: Mus musculus
Source: MSigDB 2026.2.Mm, Mammalian Phenotype Ontology

Members (53):
- Atf2 (activating transcription factor 2)
- Atg4b (autophagy related 4B, cysteine peptidase)
- Atg5 (autophagy related 5)
- Atp2b2 (ATPase, Ca++ transporting, plasma membrane 2)
- Cachd1 (cache domain containing 1)
- Cdh23 (cadherin related 23 (otocadherin))
- Dlx5 (distal-less homeobox 5)
- Espn (espin)
- Eya1 (EYA transcriptional coactivator and phosphatase 1)
- Fgf10 (fibroblast growth factor 10)
- Fgf3 (fibroblast growth factor 3)
- Foxi1 (forkhead box I1)
- Gata3 (GATA binding protein 3)
- Gbx2 (gastrulation brain homeobox 2)
- Grxcr1 (glutaredoxin, cysteine rich 1)
- Hes1 (hes family bHLH transcription factor 1)
- Hes5 (hes family bHLH transcription factor 5)
- Hmx3 (H6 homeobox 3)
- Hoxa1 (homeobox A1)
- Kcne1 (potassium voltage-gated channel, Isk-related subfamily, member 1)
- Kcnj10 (potassium inwardly-rectifying channel, subfamily J, member 10)
- Kcnq1 (potassium voltage-gated channel, subfamily Q, member 1)
- Kit (Kit proto-oncogene receptor tyrosine kinase)
- Lmx1a (LIM homeobox transcription factor 1 alpha)
- Marveld2 (MARVEL (membrane-associating) domain containing 2)
- Mctp1 (multiple C2 domains, transmembrane 1)
- Mitf (melanogenesis associated transcription factor)
- Myo15a (myosin XVA)
- Myo6 (myosin VI)
- Myo7a (myosin VIIA)
- Ntrk2 (neurotrophic tyrosine kinase, receptor, type 2)
- Oc90 (otoconin 90)
- Otog (otogelin)
- Otx1 (orthodenticle homeobox 1)
- Pax2 (paired box 2)
- Pax3 (paired box 3)
- Pcdh15 (protocadherin 15)
- Phex (phosphate regulating endopeptidase homolog, X-linked)
- Pou4f3 (POU domain, class 4, transcription factor 3)
- Rest (RE1-silencing transcription factor)
- S1pr2 (sphingosine-1-phosphate receptor 2)
- Shh (sonic hedgehog signaling molecule)
- Six1 (sine oculis-related homeobox 1)
- Slc12a2 (solute carrier family 12, member 2)
- Slc25a13 (solute carrier family 25 (mitochondrial carrier, adenine nucleotide translocator), member 13)
- Slc26a4 (solute carrier family 26, member 4)
- Sox2 (SRY (sex determining region Y)-box 2)
- Srrm4 (serine/arginine repetitive matrix 4)
- Tbx10 (T-box 10)
- Tmc1 (transmembrane channel-like gene family 1)
- Tmie (transmembrane inner ear)
- Tmprss3 (transmembrane protease, serine 3)
- Ush1g (USH1 protein network component sans)

Set: MP_ABNORMAL_OTOLITH_ORGAN_MORPHOLOGY
any structural anomaly in the utricle and saccule of the inner ear which possess otoliths and respond to linear acceleration and deceleration, including gravity
Exact source: MP:0004425
